acute cor pulmonale
Homo sapiens, Harmonizome dataset DISEASES Text-mining Gene-Disease Association Evidence Scores

Set type: disease
Association: gene-disease associations from automated text-mining of biomedical literature
Measurement: association by text-mining

Genes (11):
PDZK1IP1, PLAT, VCL, CAST, NPPB, CAMP, SERPINF2, SERPINE1, PLG, SMUG1, VEGFA
